Organism: Homo sapiens
Source: Gene Ontology annotations
Aspect: biological process
Evidence codes: IMP mutant phenotype

Genes annotated directly (1):
- HLA-DMB: involved in, IMP PMID:8139689

Further genes annotated to more specific terms (15):
- B2M (beta-2-microglobulin)
- HLA-DRB3
- HLA-DQA1
- HLA-DOB
- HLA-DQB2
- HLA-DPB1
- HLA-DRB1
- HLA-DQA2
- HLA-DPA1
- HLA-DRA
- HLA-DMA
- HLA-DOA
- HLA-DRB4
- HLA-DQB1
- HLA-DRB5

GO term: MHC class II protein complex assembly
The aggregation, arrangement and bonding together of a set of components to form an MHC class II protein complex.
Identifier: GO:0002399
Parent terms: is a MHC protein complex assembly
Child terms with annotated genes: peptide antigen assembly with MHC class II protein complex (16)
